Organism: Rattus norvegicus
Source: miEAA, GO Annotations indirect mature

microRNAs (1):
- rno-let-7d-5p

microRNA set: hyaloid vascular plexus regression (GO:1990384)
